Organism: Homo sapiens
Source: Enrichr library Enrichr Users Contributed Lists 2020
Set type: gene lists contributed by users
Resource: https://maayanlab.cloud/Enrichr

Genes (440):
SEC24A, QPCT, MYZAP, MTF1, CCDC25, AHRR, VAT1L, PRLR, SCRN1, SRCIN1, DMBT1, VEGFA, PFKFB1, PAQR7, CNOT12, CALR3, BGN, ACSS2, MFAP3L, NCAM1, APBB2, SERPINE2, SLC6A6, CHCHD5, B4GALNT1,
MPV17L, DDR2, GPR26, ERLIN1, LY75-CD302, THSD7A, GSTO1, KLHL31, ACSL1, LGMN, SNRPN, LGALS3BP, ARHGEF33, APOBR, SGK1, LHFPL2, ALDH2, MAGED1, IGFBP2, SLC25A30, BBS10, CMBL, MPDU1, ZMIZ1, VAPA,
TNFAIP6, SH3BGR, SRR, CHRD, TSPAN8, PGD, FZD1, ADAM33, GCLM, DHTKD1, STAU2, CCDC80, KLHL26, PCP4L1, SCARF2, BMP4, TCF4, LCORL, RNF183, TKT, MID1, SLC25A33, TMEM64, GDNF, OSGIN2,
MEST, ITPK1, THUMPD1, MGST3, TIAM2, FYN, THAP7, REPIN1, SLC24A2, DERL1, PPCS, TNNT2, ZDHHC2, LMCD1, LYPD5, NQO1, GSTA5, SLC40A1, MCFD2, HIPK2, HPGD, PPP1R16B, ABCC4, ISG20, MLST8,
PTPRD, TSPAN15, NPR3, UXS1, SLC39A14, WIPI1, FAM53B, LOX, ACADM, CKB, EXOC3, EPHA7, DOC2B, ENAH, CBLB, SLC6A8, SELENBP1, MIA3, DYM, ME1, CELF2, GSTA2, FNDC3B, ANXA8L1, FAM151B,
GPC4, NUCB2, GSTA1, DUSP28, ABHD15, TNC, ACACB, ESD, CRY2, ARFGAP3, PRSS35, CCBE1, MND1, PROKR2, FDX1, CPNE1, POLR2M, SPHK1, SLCO2A1, ZFP57, TXLNA, DOK7, CXCL12, NHLRC1, FRMPD3,
CLCN1, RGCC, FGFRL1, PARM1, MRPL37, DDX11, CCL2, PLXNC1, PPP1R12B, ABHD6, MXD1, OCIAD1, HMOX1, ERLIN2, RUNDC3B, TXNDC2, SLC37A2, TTC12, SLC41A3, TBC1D4, GAN, NFIX, FITM2, EAF1, SCX,
ATP8A2, SCAP, GLRX, MFAP5, MINPP1, LRRFIP1, FUCA2, EMC1, IDH1, SOBP, SDC1, HOXC9, MAP1B, AARS2, IL17RA, MFGE8, NUAK1, ANXA8, RIPK2, CAMK2N2, DDX12P, RNF11, CCL7, CMTM4, RAB31,
TSHZ2, UBE2V2, MUC2, RAB15, RAB3IP, TOB1, ITGA11, UBE2O, ZBTB38, MLPH, DDX11L8, CLUH, CLU, SPPL2A, CITED2, APPL2, ACTG2, NUDT10, MIMS2, RORA, UBE3A, KCNK1, PCDHB6, PRSS23, CPA1,
ITLN1, TST, ALDH1A1, PGM3, GALNT6, ENPP5, MTHFD2, FATE1, SUB1, SPP1, GSTA3, CACHD1, RTN1, TNFRSF19, EGR1, PTPRB, BRD2, PLBD1, ABHD1, MPEG1, AMACR, ERP29, TGFBR1, NAGS, STOM,
NRG2, DRAXIN, DNAJC6, ETV6, TMEM177, IGSF11, PRPF4, FRAT1, RGS12, EPHA5, CPA2, GCOM1, ELN, SDC3, CPT1A, CHST11, ENTPD5, NIT1, FGFR4, LONP1, WFS1, PLAGL1, TXNL4A, DYRK2, IL2,
OSGIN1, SLC35F6, SLC25A10, CYP11A1, CASP5, GCLC, DUSP18, EMB, NOL6, DPP4, FRS2, HADH, AREG, ENTPD8, MYH11, ROPN1L, BHLHE41, ZFPM2, UHMK1, JAM2, MT-ND5, GSX1, SRPX, HS6ST2, FBXL16,
CYS1, FOXO3, CASP4, NAA11, MYO7A, MYCN, ALAS1, TCN2, CTPS2, XRRA1, TBX18, PLEKHO2, MGAT4B, NRIP1, KDELR3, TTC17, ADAMTS3, CACNA1F, SGPP2, ALG2, WHRN, ADI1, ABCA13, FGF2, MME,
GSS, PTGS2, RBBP9, FBXO36, ME3, TNFSF18, CEACAM16, RELB, SERPINI1, SLC12A6, RAMP1, RAPH1, TSPYL4, ATP1A1, PPARG, RNASEH2A, CALM1, RHOB, GLS, SLC38A6, POLR2K, STK3, ELOVL7, TNFRSF21, LPGAT1,
PKM, DEPTOR, RB1, UFM1, MCTP1, ABHD2, TAP2, ITLN2, RNF128, CPT2, GDF15, EDN1, GPX3, BOC, DAG1, INHBA, SPAG5, ABCA9, WDR25, SRPRB, POMT1, SNURF, TBC1D8, DESI1, FBLN2,
MXD3, SIDT2, MASP1, MED10, AP1S2, ITGB3, GPAM, PRDX2, ALCAM, DOK3, MMRN1, PRRG2, SSR1, TMEM230, MAB21L3, OBSL1, SLC12A7, LY75, FKBP14, CHPF, GPR137B, DACT1, CORO6, AVPR1A, PAX2,
CTH, FAM20C, MFSD8, PDZD2, GBE1, ADIPOR2, C1GALT1, GPC1, SLITRK4, MTHFD2L, SLC23A2, LSM6, XPO7, PDE3A, PHF20L1, KCNIP2, NUDT11, ACSM3, DPYSL5, PEX5, COL16A1, ARHGAP29, GOLT1B, PPP1R15A, CSRNP2,
KCNAB1, PLCXD2, TUSC1, MAMLD1, LRRC39, CIDEA, SLC7A1, PDE4D, P4HB, STC1, SLC9A7, TMEM86A, MBLAC2, TOMM40L, MRPS18A

Set: kpr vs kp 1.5fc
